Organism: Homo sapiens
Source: Harmonizome
Sets of genes/proteins extracted from pathway figures in research publications using optical character recognition, updated for 2024

EGF, EGFR, GAB1, GRB2, SHE (PMC1681468__F5; Ellipsis in drawing association states of proteins using an 'address' (Pathway Figure Optical Character Recognition, ))
APAF1, FADD, TNF, TRADD, TRAF2 (PMC2538513__F2; The involvement of death receptor pathway (right half) and mitochondrial pathway mediated (left half) apoptosis in nurse cell formation (Pathway Figure Optical Character Recognition, ))
AMBRA1, BNIP3, FUNDC1, OPTN, PINK1, TAX1BP1 (PMC10741690__F2; Mitophagy pathway (Pathway Figure Optical Character Recognition, ))
MTOR, MYD88, NLRP3, NOTCH2, TLR4 (PMC11292615__F0; This review seeks to offer a comprehensive look at how salidroside impacts gut microbiota and its potential therapeutic role in treating atherosclerosis (Pathway Figure Optical Character Recognition, ))
ARSB, CHST15, CSPG4, MMP2 (PMC11265800__F6; Signaling pathways in melanoma cells and tissue (Pathway Figure Optical Character Recognition, ))
CTNNB1, SMAD2, SMAD3, SMAD4 (PMC10993482__F4; Gal-1- and Gal-3 pathways promoting EMT in fibrosis (Pathway Figure Optical Character Recognition, ))
BDNF, CDK5, FOSB, HDAC1, HDAC5, NPY (PMC2834246__F2; Regulation of chromatin structure by drugs of abuse (Pathway Figure Optical Character Recognition, ))
BMI1, MTOR, ULK1 (PMC10520667__F7; LncRNA DLX6-AS1/miR-16-5p axis regulates autophagy and apoptosis in non-small cell lung cancer: A Boolean model of cell death (Pathway Figure Optical Character Recognition, ))
CD4, IL15, IL15RA (PMC10300409__GA1; Oncolytic therapy with recombinant vaccinia viruses targeting the interleukin-15 pathway elicits a synergistic response (Pathway Figure Optical Character Recognition, ))
CGAS, IL10, IL1B, IL6, TGFA (PMC11277918__F2; cGAS-STING can transform a cold tumor into a hot tumor and promote tumor cell apoptosis (Pathway Figure Optical Character Recognition, ))
CGAS, G6PD, GPI, GSDMD, MPO, NLRP3 (PMC10755469__F2; Crosstalk between neutrophil extracellular traps and immune regulation: insights into pathobiology and therapeutic implications of transfusion-related acute lung injury (Pathway Figure Optical Character Recognition, ))
GC, STAT3, SYK, TREM2 (PMC11079285__F2; TREM2, as an oncogene, promotes the progression of PTC, GC, PRAD, RCC, EAC, and BCC by activating the PI3K/Akt, NFKB, and JAK/STAT3 signaling pathways, respectively (Pathway Figure Optical Character Recognition, ))
BRD4, CTNNB1, TEAD1, WNT4 (PMC10876703__F7; TEAD1 promotes the fibroblast-to-myofibroblast transition during TAC or Ang-II-induced pathological cardiac remodelling through the Wnt signalling pathway (Pathway Figure Optical Character Recognition, ))
CAT, CTNNB1, GCLC, GSTP1, NOX4 (PMC10341681__F5; Signaling pathways and targets of saponins against oxidative stress in AD (Pathway Figure Optical Character Recognition, ))
FGF9, FGFR2, SOX9, SRY, WNT4 (PMC2528845__F4; Opposing signals regulate sex determination in the bipotential gonad (Pathway Figure Optical Character Recognition, ))
BROX, CPD, CS (PMC10743706__F2; Biosynthetic pathways of BR (Pathway Figure Optical Character Recognition, ))
DAXX, PML, SP100 (PMC10760828__F9; Schematic representation of overall outcome of the study (Pathway Figure Optical Character Recognition, ))
IL17RA, TAB2, TAB3, TRAF6 (PMC10040566__F3; Th-17 cells and IL-17 in the metastatic spread of breast cancer: As a means of prognosis and therapeutic target (Pathway Figure Optical Character Recognition, ))
ATRX, DAXX, SETDB1, SUV39H1 (PMC11203986__F10; DAXX-associated pathway (Pathway Figure Optical Character Recognition, ))
BDNF, CTNNB1, JAK2, MTOR, STAT3 (PMC11275499__F1; Antidepressant potential of ghrelin, which exerts neuroprotective effects by promoting neuronal proliferation and neurotrophic factor production in the brain (Pathway Figure Optical Character Recognition, ))
ATG5, STX17 (PMC11076649__F8; JCYSTLF exerted an anti-senescence effect through regulating the HIF-1A/autophagy pathway in diabetic kidneys (Pathway Figure Optical Character Recognition, ))
AS3MT, GSTO1, MTHFR (PMC1913583__F1; The methionine and folic acid cycles and the metabolic pathway of arsenic (Pathway Figure Optical Character Recognition, ))
ACLY, FAS, FASN (PMC10571713__F1; Lipid sources include the de novo fatty acid synthesis pathway and exogenous lipid uptake (Pathway Figure Optical Character Recognition, ))
BCR, MAK, SYK (PMC10917928__F2; TCM polysaccharides’ role in regulating tumor adaptive immune response (Pathway Figure Optical Character Recognition, ))
EGFR, GRK5, HBEGF, SRC (PMC1952636__F9; Beta-Arrestin-mediated B1-adrenergic receptor transactivation of the EGFR confers cardioprotection (Pathway Figure Optical Character Recognition, ))
BAD, BAX, BID, DIABLO (PMC1774275__F2; Intrinsic, or mitochondrial, pathway (after Danial and Korsmeyer) (Pathway Figure Optical Character Recognition, ))
EIF4E, IRS1, MTOR (PMC1764624__F1; Synthesis and breakdown of proteins by amino acids (Pathway Figure Optical Character Recognition, ))
LRAT, RPE, RPE65 (PMC3073571__F8; Cone-specific Visual Cycle (Pathway Figure Optical Character Recognition, ))
DAP, PLCG2, SYK, TREM2 (PMC10473115__F4; Untangling the Role of TREM2 in Conjugation with Microglia in Neuronal Dysfunction: A Hypothesis on a Novel Pathway in the Pathophysiology of Alzheimer’s Disease (Pathway Figure Optical Character Recognition, ))
ESM1, HIF1A, MMP9, VEGFA (PMC10778290__F7; Schematic diagram shows that tumor-derived ESM1 combines with the c-Met expressed by endothelial cells to promote GC peritoneal metastasis by inducing angiogenesis (Pathway Figure Optical Character Recognition, ))

Collection: PFOCR Pathway Figure Associations 2024
